# ATP-dependent NAD(P)H-hydrate dehydratase activity

Organism: Drosophila melanogaster
Source: Gene Ontology annotations
Aspect: molecular function
Evidence codes: IBA biological aspect of ancestor; IEA electronic annotation; ISS sequence or structural similarity

Catalysis of the reaction: (6S)-6beta-hydroxy-1,4,5,6-tetrahydronicotinamide adenine dinucleotide + ATP = ADP + H+ + NAD(P)H + phosphate.

Genes annotated directly (1):
- Naxd (NAD(P)HX dehydratase): enables, IEA; ISS; IBA

Identifier: GO:0047453
Synonyms: ATP-dependent H(4)NAD(P)OH dehydratase activity; ATP-dependent H4NAD(P)OH dehydratase activity
Parent terms: is a hydro-lyase activity
